Organism: Macaca mulatta
Source: Gene Ontology annotations
Aspect: biological process
Evidence codes: IEA electronic annotation

Genes annotated directly (2):
- CCN3 (cellular communication network factor 3): involved in, IEA
- DUSP1 (dual specificity phosphatase 1): involved in, IEA

GO term: negative regulation of monocyte chemotaxis
Any process that decreases the frequency, rate, or extent of monocyte chemotaxis.
Identifier: GO:0090027
Parent terms: is a negative regulation of leukocyte chemotaxis; is a negative regulation of mononuclear cell migration; is a regulation of monocyte chemotaxis
Regulates: negatively regulates monocyte chemotaxis
